GO term: aromatase activity
Species: Xenopus tropicalis
Database: Gene Ontology annotations
Description: Catalysis of the reaction: 3 O2 + 3 reduced [NADPH--hemoprotein reductase] + testosterone = 17beta-estradiol + formate + 4 H+ + 4 H2O + 3 oxidized [NADPH--hemoprotein reductase]. Also converts androst-4-ene-3,17-dione into estrone.
Identifier: GO:0070330
Parent terms: is a oxidoreductase activity, acting on paired donors, with incorporation or reduction of molecular oxygen, reduced flavin or flavoprotein as one donor, and incorporation of one atom of oxygen
Aspect: molecular function
Evidence codes: IBA biological aspect of ancestor; IEA electronic annotation

Genes annotated directly (1):
- cyp19a1 (cytochrome P450 family 19 subfamily A member 1): enables, IEA; IBA
